Gene list: PMC7479515-mmc8.xlsx-ST-RELA-variable-Unnamed 20 RELA
Species: Homo sapiens
Database: Enrichr library Rummagene transcription factors
Study: PMC7479515
Set type: gene sets mined from supplementary tables of open-access papers
Resource: https://rummagene.com/

Genes (10):
ABCB1, ANXA6, ASIC1, PDE4B, PLSCR3, RRAD, SGK1, SLC27A6, TCIRG1, TWIST1
